# PD226506

Organism: Homo sapiens
Source: Probes & Drugs

Targets (6):
- LMNA (lamin A/C): biochemical pActivity 4.95
- MAPT (microtubule associated protein tau): biochemical pActivity 4.7
- NPSR1 (neuropeptide S receptor 1): biochemical pActivity 5.0
- RORC (RAR related orphan receptor C): biochemical pActivity 4.85
- TSHR (thyroid stimulating hormone receptor): biochemical pActivity 4.6
- USP2 (ubiquitin specific peptidase 2): biochemical pActivity 4.9
